Organism: Caenorhabditis elegans
Source: WormEnrichr library GO Biological Process AutoRIF
Set type: genes linked to the term through PubMed papers that mention both

Genes (21):
aak-2, abhd-5.1, acs-4, alfa-1, arf-1, atgl-1, ckr-2, daf-16, daf-2, daf-7, dhs-3, egl-30, egl-8, mdt-28, nhr-49, nlp-12, R148.3, sbp-1, skn-1, tcer-1, unc-13

Gene set: acylglycerol catabolic process (GO:0046464)
